MRPL20 (Saccharomyces cerevisiae): relations recorded in curated interaction databases

MRPL20 interacts with CCR4 (BioGRID) [PMID 29158339]; FAS1 (IntAct) [PMID 16429126]; MRM1 (IntAct) [PMID 16429126]; MRPL1 (IntAct) [PMID 16429126]; MRPL10 (IntAct) [PMID 16429126, 24675956]; MRPL13 (IntAct) [PMID 16429126, 24675956]; MRPL15 (IntAct) [PMID 16429126, 24675956]; MRPL16 (IntAct/BioGRID) [PMID 11805826, 16429126, 24675956]; MRPL17 (IntAct) [PMID 16429126, 24675956]; MRPL22 (IntAct) [PMID 16429126, 24675956]; MRPL23 (IntAct) [PMID 16429126, 24675956]; MRPL24 (IntAct/BioGRID) [PMID 16429126, 16554755, 24675956]; MRPL27 (IntAct) [PMID 16429126, 24675956]; MRPL28 (IntAct) [PMID 16429126, 24675956]; MRPL3 (IntAct) [PMID 16429126, 24675956]; MRPL32 (IntAct) [PMID 24675956]; MRPL33 (IntAct) [PMID 24675956]; MRPL35 (IntAct) [PMID 16429126, 24675956]; MRPL36 (IntAct) [PMID 16429126, 24675956]; MRPL38 (IntAct) [PMID 24675956]; MRPL39 (IntAct) [PMID 16429126, 24675956]; MRPL4 (IntAct) [PMID 16429126, 24675956]; MRPL40 (IntAct) [PMID 24675956]; MRPL44 (IntAct) [PMID 16429126]; MRPL49 (IntAct) [PMID 24675956].
MRPL20 interacts with MRPL50 (IntAct) [PMID 24675956]; MRPL51 (IntAct) [PMID 16429126, 24675956]; MRPL9 (IntAct/BioGRID) [PMID 11805826, 16429126, 24675956]; NAB2 (BioGRID) [PMID 19840948]; ORC1 (BioGRID) [PMID 20595233]; PWP1 (IntAct) [PMID 16429126]; RRP12 (IntAct) [PMID 16429126]; SHQ1 (IntAct) [PMID 16429126]; TPS2 (IntAct) [PMID 16429126]; TYW1 (IntAct) [PMID 16429126]; UTP20 (IntAct) [PMID 16429126]; XRN1 (IntAct) [PMID 16429126].
MRPL20 is in a complex with MRPL1 (IntAct) [PMID 14681455, 25609543, 28154081]; MRPL10 (IntAct) [PMID 14681455, 25609543, 28154081]; MRPL11 (IntAct) [PMID 14681455, 25609543, 28154081]; MRPL13 (IntAct) [PMID 14681455, 25609543, 28154081]; MRPL15 (IntAct) [PMID 14681455, 25609543, 28154081]; MRPL16 (IntAct) [PMID 14681455, 25609543, 28154081]; MRPL17 (IntAct) [PMID 14681455, 25609543, 28154081]; MRPL19 (IntAct) [PMID 14681455, 25609543, 28154081]; MRPL22 (IntAct) [PMID 14681455, 25609543, 28154081]; MRPL23 (IntAct) [PMID 14681455, 25609543, 28154081]; MRPL24 (IntAct) [PMID 14681455, 25609543, 28154081]; MRPL27 (IntAct) [PMID 14681455, 25609543, 28154081]; MRPL28 (IntAct) [PMID 14681455, 25609543, 28154081]; MRPL3 (IntAct) [PMID 14681455, 25609543, 28154081]; MRPL32 (IntAct) [PMID 14681455, 25609543, 28154081]; MRPL33 (IntAct) [PMID 14681455, 25609543, 28154081]; MRPL35 (IntAct) [PMID 14681455, 25609543, 28154081]; MRPL36 (IntAct) [PMID 14681455, 25609543, 28154081]; MRPL37 (IntAct) [PMID 14681455, 25609543, 28154081]; MRPL38 (IntAct) [PMID 14681455, 25609543, 28154081]; MRPL39 (IntAct) [PMID 14681455, 25609543, 28154081]; MRPL4 (IntAct) [PMID 14681455, 25609543, 28154081]; MRPL40 (IntAct) [PMID 14681455, 25609543, 28154081]; MRPL44 (IntAct) [PMID 14681455, 25609543, 28154081]; MRPL49 (IntAct) [PMID 14681455, 25609543, 28154081].
MRPL20 is in a complex with MRPL50 (IntAct) [PMID 14681455, 25609543, 28154081]; MRPL51 (IntAct) [PMID 14681455, 25609543, 28154081]; MRPL9 (IntAct) [PMID 14681455, 25609543, 28154081].